CETN3
Homo sapiens, Harmonizome dataset Pathway Commons Protein-Protein Interactions

centrin, EF-hand protein, 3. The protein encoded by this gene contains four EF-hand calcium binding domains, and is a member of the centrin protein family. Centrins are evolutionarily conserved proteins similar to the CDC31 protein of S. cerevisiae. Yeast CDC31 is located at the centrosome of interphase and mitotic cells, where it plays a fundamental role in centrosome duplication and separation. Multiple forms of the proteins similar to the yeast centrin have been identified in human and other mammalian cells, some of which have been shown to be associated with centrosome fractions. This protein appears to be one of the most abundant centrins associated with centrosome, which suggests a similar function to its yeast counterpart. Alternatively spliced transcript variants encoding different isoforms have been found for this gene. [provided by RefSeq, Jul 2014] (NCBI Entrez Gene Database, 1070)

Link: http://www.ncbi.nlm.nih.gov/gene/1070
Set type: interacting protein
Association: protein-protein associations from low-throughput or high-throughput protein-protein interaction data
Measurement: association by data aggregation

Genes (51):
- CETN1 (centrin 1)
- IPO9 (importin 9)
- HNF4A (hepatocyte nuclear factor 4 alpha)
- LRPPRC (leucine rich pentatricopeptide repeat containing)
- PPP5C (protein phosphatase 5 catalytic subunit)
- SLC39A7 (solute carrier family 39 member 7)
- YARS2 (tyrosyl-tRNA synthetase 2)
- PDE6D (phosphodiesterase 6D)
- UNC119 (unc-119 lipid binding chaperone)
- DSN1 (DSN1 component of MIS12 kinetochore complex)
- PPM1G (protein phosphatase, Mg2+/Mn2+ dependent 1G)
- PPP6R1 (protein phosphatase 6 regulatory subunit 1)
- MCM6 (minichromosome maintenance complex component 6)
- NDC80 (NDC80 kinetochore complex component)
- LRIF1 (ligand dependent nuclear receptor interacting factor 1)
- CETN2 (centrin 2)
- SASS6 (SAS-6 centriolar assembly protein)
- SIK2 (salt inducible kinase 2)
- COPA (coat protein complex I subunit alpha)
- RIF1 (replication timing regulatory factor 1)
- ANKRD52 (ankyrin repeat domain 52)
- PDCD2 (programmed cell death 2)
- NUP85 (nucleoporin 85)
- POC5 (POC5 centriolar protein)
- RAD23B (RAD23 nucleotide excision repair protein B)
- USP49 (ubiquitin specific peptidase 49)
- STIP1 (stress induced phosphoprotein 1)
- ZWINT (ZW10 interacting kinetochore protein)
- DICER1 (dicer 1, ribonuclease III)
- XPC (XPC complex subunit, DNA damage recognition and repair factor)
- PPP6R3 (protein phosphatase 6 regulatory subunit 3)
- PPP6R2 (protein phosphatase 6 regulatory subunit 2)
- SHCBP1 (SHC binding and spindle associated 1)
- UBR5 (ubiquitin protein ligase E3 component n-recognin 5)
- RPN1 (ribophorin I)
- IPO7 (importin 7)
- HUWE1 (HECT, UBA and WWE domain containing E3 ubiquitin protein ligase 1)
- SHPRH (SNF2 histone linker PHD RING helicase)
- SPC24 (SPC24 component of NDC80 kinetochore complex)
- USP44 (ubiquitin specific peptidase 44)
- PRKACA (protein kinase cAMP-activated catalytic subunit alpha)
- KRR1 (KRR1 small subunit processome component)
- MIS12 (MIS12 kinetochore complex component)
- PMF1 (polyamine modulated factor 1)
- FKBP5 (FKBP prolyl isomerase 5)
- HADHA (hydroxyacyl-CoA dehydrogenase trifunctional multienzyme complex subunit alpha)
- KNL1 (kinetochore scaffold 1)
- IKBKG (inhibitor of nuclear factor kappa B kinase regulatory subunit gamma)
- F7 (coagulation factor VII)
- UBC (ubiquitin C)
- ANKRD28 (ankyrin repeat domain 28)
